regulation of monoatomic anion transport
Mus musculus, Gene Ontology annotations

Any process that modulates the frequency, rate or extent of the directed movement of anions, atoms or small molecules with a net negative charge into, out of or within a cell, or between cells, by means of some agent such as a transporter or pore.

Identifier: GO:0044070
Parent terms: is a regulation of monoatomic ion transport
Regulates: regulates monoatomic anion transport
Child terms with annotated genes: negative regulation of monoatomic anion transport (6); positive regulation of monoatomic anion transport (7); regulation of monoatomic anion transmembrane transport (11); regulation of iodide transport (2); regulation of chloride transport (6)
Aspect: biological process
Evidence codes: IEA electronic annotation; IGI genetic interaction; IMP mutant phenotype; ISO sequence orthology; ISS sequence or structural similarity

Genes annotated directly (5):
- Ahcyl1 (S-adenosylhomocysteine hydrolase-like 1): acts upstream of or within, IGI with Slc4a4 (regulates monoatomic anion transport) PMID:19033647; IGI with Cftr (regulates monoatomic anion transport) PMID:19033647
- Ca2 (carbonic anhydrase 2): involved in, ISS; IEA; ISO
- Pdzk1 (PDZ domain containing 1): involved in, IMP PMID:16141316
- Rab11b (RAB11B, member RAS oncogene family): involved in, ISS; IEA; ISO
- Stc1 (stanniocalcin 1): involved in, IEA; ISO

Further genes annotated to more specific terms (17):
- Trpv1 (transient receptor potential cation channel, subfamily V, member 1)
- Slc26a6 (solute carrier family 26, member 6)
- Abcb1b (ATP-binding cassette, sub-family B member 1B)
- Gopc (golgi associated PDZ and coiled-coil motif containing)
- Trpa1 (transient receptor potential cation channel, subfamily A, member 1)
- Abcb1a (ATP-binding cassette, sub-family B member 1A)
- Atp8b1 (ATPase, class I, type 8B, member 1)
- Mtor (mechanistic target of rapamycin kinase)
- Ptafr (platelet-activating factor receptor)
- Clcn2 (chloride channel, voltage-sensitive 2)
- Ca7 (carbonic anhydrase 7)
- Slc26a4 (solute carrier family 26, member 4)
- Slc26a9 (solute carrier family 26, member 9)
- Tcaf1 (TRPM8 channel-associated factor 1)
- Prkg2 (protein kinase, cGMP-dependent, type II)
- Grk6 (G protein-coupled receptor kinase 6)
- Hk1 (hexokinase 1)
